Organism: Homo sapiens
Source: ChEA3 tissue library, skin
Content: genes co-expressed with the factor in samples of this tissue

Co-expressed genes (300):
PSME3, USB1, PBX2, PPP1R10, PROSER1, PPRC1, SCAF4, FOXP4, FOXK2, ARHGAP39, ST3GAL3, POM121C, NUS1P2, SMARCD1, NCOA5, CHAMP1, CNOT3, SAFB, BAIAP2L1, DTNB, MARK2, HNRNPAB, PYGO2, JPH1, B3GNT3,
MACROH2A2, DNAAF3, ATXN2L, CPSF7, SF1, ANP32B, XPO7, SAP130, TAF15, RNF167, SMARCB1, CHERP, GSK3A, UBE2I, VAV2, EPOP, LRCH4, SIRT3, PTBP1, SREBF2, EWSR1, RP11-328J14.2, RBM10, PLXNA2, SRRM2,
PRRC2A, SLC16A13, CNNM4, CTAGE15, KDM6B, YARS1, CSNK1D, CTB-10G5.1, ASB1, BAZ2A, WFDC2, TBC1D22B, CTD-2195M18.2, CRTC2, CTD-2017D15.1, HPR, CXCL17, NUCLEOLIN, UBA1, BCS1L, NECTIN1, NHSL3, UBQLN4, TDRKH, STK35,
ZBED4, SEC14L1, CKMT1A, TRMT61A, MAML1, RPS16, ELF4, TWNK, SMG7, AL034550.1, DIAPH1, BRD2, PRPF8, SF3A1, COASY, PROSER2, ILF3, JPT2, CS, NUP188, NOLC1, MARK1, KHSRP, CELSR1, PORCN,
DTX2P1, MST1R, MED12, NHERF1, PRPF19, DCAF7, CASC3, SRCAP, SMARCA4, CPNE4, CNDP2, WASF2, HNRNPUL2, AP2B1, CLDN9, NOP2, SSRP1, USP36, PELP1, RNF220, STXBP2, RP11-766H1.1, NCOA6, POLR2A, YBX1,
SLC35E1P1, GPR39, CDK16, SNAPC4, GTF2H4, GTPBP2, TSPAN1, B4GALNT4, AQP4, PATL1, CNKSR1, TM9SF4, SEC16A, PCMTD1P7, CTC-281F24.5, ZNF609, WNT7B, OR8R1P, MORN5, MIDN, UBN1, BAK1, PABPC1, ATP2A2, AMZ1,
AC074141.1, MYBL2, KLHL25, CKMT1B, NRGN, ATXN1L, AP1M2, SERINC2, BAHD1, EPHA2, RNPS1, GEMIN4, TOP1, POM121, TCF3, DUSP7, QARS, DYNLL2, TRAF4, GNB1, CTDNEP1, MAP2K1, NDE1, EIF2AK1, AC018463.4,
SRP68, PCDHAC2, AHCY, PIP5K1A, CHTF8, CCDC85C, SLC35A4, RGP1, AC005077.14, ZNF777, RP11-251G23.2, CCDC97, DCAF15, OCIAD2, PPP1R11, SNRPA, DCAF12, AOC2, SDK2, SLC2A9, SGTA, SETD1A, HIRA, CFAP58, WFDC6,
ZDHHC18, CCAR2, DAZAP1, MTF1, CAMK2N2, DDR1, PLCH1, WDR5, RP4-539M6.19, ZNF710, PPDPF, SLC7A5, ZSCAN5DP, HNRNPUL1, AARS1, RBM38, UBAP1, CDCP1, HDAC1, ISG20L2, JPT1, CFAP77, C11orf16, BCL9L, ARF3,
ZNF592, RNF44, TTLL4, ZNF862, SF3A2, XPO5, PXN, ANKRD11, HYOU1, LLGL1, MDC1, NUTM2F, WIZ, AC018641.7, AMER1, ASCC2, CYP2C8, ABHD17AP1, UQCRFS1P3, CYCSP38, OR10D1P, SRSF9P1, SF3B4, KIR2DL4, CLEC18B,
SLC9A1, OR1F1, PPM1G, NUP214, SAMD4B, PGD, AC114812.9, ST6GALNAC5, HDGF, RPS6KA1, TCP11X2, OR5P1P, CACNG4, COPS7B, MFN2, PRELID3BP5, DSG2, DTX4, CDH4, DSCAML1, UBIAD1, ANP32A, OR7E155P, RP11-382A20.1, GOLGA2P7,
C11orf42, FAM168B, RP3-382I10.2, PTPRF, USP21, RP11-311B14.1, NANOGP4, DCLRE1B, GUCA1B, SPEN, RP11-141C7.3, NOMO1, CSNK2A1, COL4A6, RRP7BP, FBXO2, YWHAG, SEMA4B, TNK1, KRTCAP3, B3GNT5, CFAP99, HNRNPM, TOX3, RPL28

Transcription factor: PLAGL2 (PLAG1 like zinc finger 2)
